PARC syndrome
Homo sapiens, Enrichr library Rare Diseases GeneRIF Gene Lists

Set type: genes associated with a disease
Resource: https://www.ncbi.nlm.nih.gov/gene/about-generif

Genes (44):
ABCB4, AMH, APC, BDNF, CCL18, CCL3, CCL4, CCL5, CREBBP, DYRK1A, EP300, FABP4, FBN1, FIP1L1, FMR1, GTF2I, GTF2IRD1, HSPH1, IL6, KCNE1, KCNE4, KCNJ6, LCN2, MLH1, MUTYH,
MYH1, NR3C1, PDGFRA, PGF, PRNP, RBP4, RELN, SLC6A4, SORBS2, SP1, SP3, SP4, TGFBR1, TGFBR2, TRB, TRG, TRIP10, UBE3A, WASF1
